Organism: Macaca mulatta
Source: Gene Ontology annotations
Aspect: cellular component
Evidence codes: IBA biological aspect of ancestor; IEA electronic annotation

Genes annotated directly (5):
- RARS1 (arginyl-tRNA synthetase 1): part of, IEA
- LARS1 (leucyl-tRNA synthetase 1): part of, IEA
- EEF1E1 (eukaryotic translation elongation factor 1 epsilon 1): part of, IEA
- QARS1 (glutaminyl-tRNA synthetase 1): part of, IEA; IBA
- MARS1 (methionyl-tRNA synthetase 1): part of, IEA; IBA

Genes annotated directly: part of, IBA; IEA (6):
AIMP1, AIMP2, DARS1, EPRS1, IARS1, KARS1

GO term: aminoacyl-tRNA synthetase multienzyme complex
A multienzyme complex found in all multicellular eukaryotes composed of eight proteins with aminoacyl-tRNA synthetase activities (abbreviated as: ArgRS, AspRS, GluProRS, GlnRS, IleRS, LeuRS, LysRS, MetRS where RS is the enzyme, preceded by the amino acid it uses as a substrate) as well as three non-synthetase proteins (p43, p38, and p18) with diverse functions. Several of these subunits are known dimers, so the total polypeptide count in the multisynthetase complex is at least fifteen. All of the enzymes in this assembly catalyze the same reaction, the covalent attachment of an amino acid to either the 2'- or 3'-hydroxyl of the 3'-terminal adenosine of tRNA, but using different substrates.
Identifier: GO:0017101
Synonyms: aminoacyl-tRNA synthetase complex; multisynthetase complex
Parent terms: is a intracellular protein-containing complex; is a catalytic complex
